Organism: Homo sapiens
Source: DisGeNET, all sources
Class: Disease or Syndrome

Score 0.3 or more (1):
DMD

Score 0.1 to 0.3 (1):
BEST1

Score below 0.1, mostly text-mined (5):
- ACTB (actin beta)
- CFTR (CF transmembrane conductance regulator)
- ACE (angiotensin I converting enzyme)
- SGCA (sarcoglycan alpha)
- FKRP (fukutin related protein)

Disease: Duchenne or Becker muscular dystrophy
UMLS: C4554215
